Organism: Homo sapiens
Source: Harmonizome dataset DisGeNET Gene-Disease Associations
Set type: disease
Association: gene-disease associations curated from genetic association studies
Measurement: genetic association by data aggregation from genome-wide association and other genetic association studies

Genes (32):
- AMT (aminomethyltransferase)
- BSG (basigin (Ok blood group))
- CCL11 (C-C motif chemokine ligand 11)
- DEFB1 (defensin beta 1)
- ELP1 (elongator acetyltransferase complex subunit 1)
- FOXC2 (forkhead box C2)
- GJB2 (gap junction protein beta 2)
- GSN (gelsolin)
- IFNG (interferon gamma)
- IL10 (interleukin 10)
- IL1A (interleukin 1 alpha)
- IL1B (interleukin 1 beta)
- IL4 (interleukin 4)
- IL6 (interleukin 6)
- KIFBP (kinesin family binding protein)
- LGALS3 (galectin 3)
- MMP2 (matrix metallopeptidase 2)
- MMP9 (matrix metallopeptidase 9)
- MT-CO2 (mitochondrially encoded cytochrome c oxidase II)
- MUC5AC (mucin 5AC, oligomeric mucus/gel-forming)
- NGF (nerve growth factor)
- NGLY1 (N-glycanase 1)
- NTRK1 (neurotrophic receptor tyrosine kinase 1)
- PRDM12 (PR/SET domain 12)
- PTGS2 (prostaglandin-endoperoxide synthase 2)
- S100A9 (S100 calcium binding protein A9)
- SERPINF1 (serpin family F member 1)
- SFTPA1 (surfactant protein A1)
- SFTPA2 (surfactant protein A2)
- SFTPD (surfactant protein D)
- TNF (tumor necrosis factor)
- TP63 (tumor protein p63)

Gene set: Corneal Ulcer
Link: https://www.disgenet.org/browser/0/1/0/C0010043
